Organism: Rattus norvegicus
Source: Gene Ontology annotations
Aspect: biological process
Evidence codes: IDA direct assay; IEA electronic annotation; IMP mutant phenotype; ISO sequence orthology

Genes annotated directly (8):
- Ahcyl1 (adenosylhomocysteinase-like 1): involved in, ISO
- Cldn18 (claudin 18): involved in, IEA; ISO
- Csf2 (colony stimulating factor 2): involved in, IDA PMID:14504066
- Edn1 (endothelin 1): involved in, IDA PMID:18948426
- Ednrb (endothelin receptor type B): involved in, IMP PMID:18948426
- Itpr1 (inositol 1,4,5-trisphosphate receptor, type 1): involved in, ISO
- Scnn1b (sodium channel epithelial 1 subunit beta): acts upstream of or within, ISO
- Slc26a6 (solute carrier family 26 member 6): involved in, ISO

Further genes annotated to more specific terms (5):
Aqp1, Aqp8, Slc5a1, Pkp1, Cftr

GO term: epithelial fluid transport
The directed movement of fluid across epithelia.
Identifier: GO:0042045
Parent terms: is a fluid transport; is a transepithelial transport
Child terms with annotated genes: transepithelial water transport (5)
